Organism: Drosophila melanogaster
Source: Gene Ontology annotations
Aspect: biological process
Evidence codes: IMP mutant phenotype

Genes annotated directly (1):
- trem (trade embargo): involved in, IMP PMID:21383963

GO term: meiotic DNA double-strand break formation involved in reciprocal meiotic recombination
The cell cycle process in which double-strand breaks are generated at defined hotspots throughout the genome during meiosis I resulting in meiotic recombination. Meiotic recombination is the cell cycle process in which double strand breaks are formed and repaired through a double Holliday junction intermediate.
Identifier: GO:0010780
Parent terms: is a meiotic DNA double-strand break formation; part of reciprocal meiotic recombination
